Structure: stylopod
Species: Mus musculus
Database: Alliance of Genome Resources curated wild-type expression
Identifier: EMAPA:37033
Parent terms: is a limb segment
Child terms with annotated genes: upper arm (689); upper leg (1402)
Aspect: anatomical structure
Further genes annotated only to more specific terms: 1545

Genes expressed here (1):
- Hoxa5 (homeobox A5): (TS20, RNA in situ) PMID:10030592
